PRKACB
Homo sapiens, Harmonizome dataset KEA Substrates of Kinases

protein kinase, cAMP-dependent, catalytic, beta. The protein encoded by this gene is a member of the serine/threonine protein kinase family. The encoded protein is a catalytic subunit of cAMP (cyclic AMP)-dependent protein kinase, which mediates signalling though cAMP. cAMP signaling is important to a number of processes, including cell proliferaton and differentiation. Multiple alternatively spliced transcript variants encoding distinct isoforms have been observed. [provided by RefSeq, Jul 2014] (NCBI Entrez Gene Database, 5567)

Link: http://www.ncbi.nlm.nih.gov/gene/5567
Set type: kinase
Association: substrate-kinase associations from low-throughput or high-throughput phosphoproteomics data
Measurement: association by data aggregation

Genes (118):
- ABCF1 (ATP binding cassette subfamily F member 1)
- ADCY3 (adenylate cyclase 3)
- ADRB2 (adrenoceptor beta 2)
- AFDN (afadin, adherens junction formation factor)
- AGO4 (argonaute RISC component 4)
- AHNAK (AHNAK nucleoprotein)
- ALOX5 (arachidonate 5-lipoxygenase)
- ANAPC1 (anaphase promoting complex subunit 1)
- ANKS1A (ankyrin repeat and sterile alpha motif domain containing 1A)
- APOOL (apolipoprotein O like)
- ASIC1 (acid sensing ion channel subunit 1)
- AURKC (aurora kinase C)
- BCKDK (branched chain keto acid dehydrogenase kinase)
- C5AR1 (complement C5a receptor 1)
- CACNA1C (calcium voltage-gated channel subunit alpha1 C)
- CALD1 (caldesmon 1)
- CAMK2G (calcium/calmodulin dependent protein kinase II gamma)
- CAMKK1 (calcium/calmodulin dependent protein kinase kinase 1)
- CAV3 (caveolin 3)
- CBX3 (chromobox 3)
- CDC25A (cell division cycle 25A)
- CDC42EP1 (CDC42 effector protein 1)
- CGB3 (chorionic gonadotropin subunit beta 3)
- CIITA (class II major histocompatibility complex transactivator)
- CLTC (clathrin heavy chain)
- CNKSR2 (connector enhancer of kinase suppressor of Ras 2)
- CRIP2 (cysteine rich protein 2)
- CST4 (cystatin S)
- CTNNA1 (catenin alpha 1)
- CTNNA2 (catenin alpha 2)
- CTR9 (CTR9 component of Paf1/RNA polymerase II complex)
- CUL5 (cullin 5)
- CXCR2 (C-X-C motif chemokine receptor 2)
- DCLK1 (doublecortin like kinase 1)
- DES (desmin)
- DHX8 (DEAH-box helicase 8)
- DLGAP2 (DLG associated protein 2)
- DMTN (dematin actin binding protein)
- EGR1 (early growth response 1)
- FBP1 (fructose-bisphosphatase 1)
- FGA (fibrinogen alpha chain)
- FLNA (filamin A)
- GOLGA4 (golgin A4)
- GRIA4 (glutamate ionotropic receptor AMPA type subunit 4)
- GRIN2B (glutamate ionotropic receptor NMDA type subunit 2B)
- GTF2F1 (general transcription factor IIF subunit 1)
- GTF2I (general transcription factor IIi)
- HNRNPK (heterogeneous nuclear ribonucleoprotein K)
- HTR2C (5-hydroxytryptamine receptor 2C)
- KIT (KIT proto-oncogene, receptor tyrosine kinase)
- KRT19 (keratin 19)
- LATS2 (large tumor suppressor kinase 2)
- LCP1 (lymphocyte cytosolic protein 1)
- LIPE (lipase E, hormone sensitive type)
- LMNB1 (lamin B1)
- LYZ (lysozyme)
- MAPT (microtubule associated protein tau)
- MBD3 (methyl-CpG binding domain protein 3)
- MBP (myelin basic protein)
- MIP (major intrinsic protein of lens fiber)
- MITF (melanocyte inducing transcription factor)
- MKNK1 (MAPK interacting serine/threonine kinase 1)
- MYLK (myosin light chain kinase)
- NDC80 (NDC80 kinetochore complex component)
- NEFL (neurofilament light chain)
- NEU1 (neuraminidase 1)
- NGFR (nerve growth factor receptor)
- NME2 (NME/NM23 nucleoside diphosphate kinase 2)
- NPR1 (natriuretic peptide receptor 1)
- PCLO (piccolo presynaptic cytomatrix protein)
- PER2 (period circadian regulator 2)
- PHKG1 (phosphorylase kinase catalytic subunit gamma 1)
- PLA2G4A (phospholipase A2 group IVA)
- POU2F1 (POU class 2 homeobox 1)
- PPIG (peptidylprolyl isomerase G)
- PPP1R8 (protein phosphatase 1 regulatory subunit 8)
- PRKAB1 (protein kinase AMP-activated non-catalytic subunit beta 1)
- PRKCE (protein kinase C epsilon)
- PRP4K (pre-mRNA processing factor kinase PRP4K)
- PTH2R (parathyroid hormone 2 receptor)
- PYGB (glycogen phosphorylase B)
- PYGL (glycogen phosphorylase L)
- PYGM (glycogen phosphorylase, muscle associated)
- QDPR (quinoid dihydropteridine reductase)
- RAF1 (Raf-1 proto-oncogene, serine/threonine kinase)
- RAP1A (RAP1A, member of RAS oncogene family)
- RBL2 (RB transcriptional corepressor like 2)
- RGS14 (regulator of G protein signaling 14)
- RPS6KA1 (ribosomal protein S6 kinase A1)
- SCN4A (sodium voltage-gated channel alpha subunit 4)
- SIT1 (signaling threshold regulating transmembrane adaptor 1)
- SMAD2 (SMAD family member 2)
- SMAD3 (SMAD family member 3)
- SNRNP200 (small nuclear ribonucleoprotein U5 subunit 200)
- SPAG9 (sperm associated antigen 9)
- SPTBN1 (spectrin beta, non-erythrocytic 1)
- SRC (SRC proto-oncogene, non-receptor tyrosine kinase)
- SRRM1 (serine and arginine repetitive matrix 1)
- STAMBP (STAM binding protein)
- STMN1 (stathmin 1)
- TBC1D5 (TBC1 domain family member 5)
- TH (tyrosine hydroxylase)
- THRAP3 (thyroid hormone receptor associated protein 3)
- TIAM1 (TIAM Rac1 associated GEF 1)
- TNNI3 (troponin I3, cardiac type)
- TP53 (tumor protein p53)
- TPPP (tubulin polymerization promoting protein)
- TRAPPC8 (trafficking protein particle complex subunit 8)
- TRIM3 (tripartite motif containing 3)
- USP32 (ubiquitin specific peptidase 32)
- VIM (vimentin)
- WDR33 (WD repeat domain 33)
- WWC1 (WW and C2 domain containing 1)
- XK (X-linked Kx blood group antigen, Kell and VPS13A binding protein)
- XRCC4 (X-ray repair cross complementing 4)
- XRCC6 (X-ray repair cross complementing 6)
- ZFP36 (ZFP36 zinc finger CCCH-type)
- ZNF224 (zinc finger protein 224)
